MECOM (MDS1 and EVI1 complex locus) (part 1 of 5)
Homo sapiens, GTRD 20.06

Method: at least one ChIP-seq meta-cluster of the factor in the promoter, -1000 to +100 bp from the transcription start site

Bound genes (14683):
SCARNA16, AGFG2, OR14A2, ENSG00000282836, RANBP17, PYURF, ENSG00000226435, ETFRF1, TAOK2, CCNY, CTNNBL1, MIR4734, KDM4B, SMARCE1, SIVA1, ERG, ADK, XPOTP1, LOC102723701, SLIT2, APCDD1, ENSG00000263293, ZNF284, VRK2, INO80E,
ENSG00000275406, ZNF764, ENSG00000265574, TNFRSF10A-DT, ENSG00000255439, NDFIP2-AS1, AC137630.3, NRP2, ENSG00000279420, TSSK3, A2ML1, RNASEH1-DT, HDAC10, KAZN, ARHGEF10, AC090912.1, AC097359.3, PHKB, FAM111A, DMP1, H2AC7, PGAP3, XAB2, MSH3, NR2E1,
LINC03046, KAT6B, C1GALT1, MITD1, SPAST, NOD1, RCC2, ANKRD16, EFNB1, THUMPD1, ZMAT3, TREML4, DBR1, LHFPL4, RNF14, RFX2, LTN1, PRR14, ORC6, H2BC6, DHX15, NFKB1, LAMTOR3, ASL, TNFRSF9,
ENSG00000266950, ZNF324, LASP1, LOC105274304, ZNF702P, EIF3E, DHX30, ENSG00000271002, ASGR2, AC105020.1, EXOC1, PICSAR, MSH6, SMAD5, SETDB2, NUTM1, AP000347.2, G6PD, TP53INP2, RBX1, URB2, SERPINH1, KDM7A-DT, PRKAG2, TUBB2B,
ZSCAN26, CAMK1D, LINC02987, WASHC3, ENSG00000257065, DEFA1B, CDK17, CCDC9, AC106028.2, H6PD, ENSG00000226773, SNTB2, SGSM3, ZNF236-DT, ATPAF1, MISP3, ABCB10, WHR1, GPR132, ZNF554, MIR4752, BNIP1, LOC100420864, RPL7A, CDC42BPG,
ATP6V1F, MYO19, POLDIP3, GYS1, COL25A1, CCNI, CABP1-DT, SLC25A14, TAFA2, APC, WDR33, SACM1L, RNF122, NR3C2, GLCCI1, BX284668.6, THOC7, ENSG00000280139, YAF2, IL17RB, RTN4RL2, TRMT1L, MAPK8IP3, TMEM105, GTF2A1-AS1,
ENSG00000269243, NOL11, NCALD, AP001432.1, FUOM, IFT56, MZF1, FBXL6, BBS5, FTO, TTC33, DYNLT2, RNU6-268P, RFC1, ENOX2, MAPRE3, ENSG00000258457, IFT27, ENSG00000272822, AC006581.1, PRKCE, DTNBP1, PML, RNF146, ENSG00000258924,
NKIRAS2, MESP2, MAN1C1, ITGAM, STARD10, ENSG00000259827, DESI2, ING4, STK24, PICALM, ZNF70, FBXO34, SIK2, ERICH1, RN7SKP190, MRPL45, ENSG00000249262, SLFN12, SEC31A, TTLL11, SCAND3-AS1, ORC2, DNAJB11, ENSG00000245750, ZNF76,
ENSG00000271779, EFL1, CHD9, ITPRIP, UFSP1, FRG1HP, FSBP, NDOR1, AMPD2, SLC38A5, ZNF329, TSKU, SLC9A1, TLDC2, RPS6KA2, YTHDC1, ELK4, MT-TS2, PRRC2B, ENSG00000280265, ENSG00000169084, AMBRA1, SRPK1, KAT2B, AC026495.1,
PCBP2-OT1, CSNK1A1, PUS10, AAR2, CEP44, AC006547.2, CELA3B, NR4A3, H2BC13, IL17RA, JTB, ENSG00000260173, IL19, ADAMTSL1, MFGE8, DRC9, MCUB, ZNHIT3, SATB2, LINC02980, RN7SL310P, DENND3-AS1, SLC27A3, SYT5, ENTPD8,
ENSG00000246898, FKBP9, LOC100421622, CNPY3, DDN, PCAT19, ENSG00000232009, RAB40C, SREBF2, STIP1, ZNF581, MT-TC, GDPGP1, C9, UBB, LENG8, SMC6, PLCG1, AC020743.2, KCTD13, MACROH2A1, SAFB2, UQCR11, ENSG00000268107, BOD1,
MYO10, LOC105369728, ENSG00000260272, MIR3142HG, TELO2, BRD8, MIR30D, USP22, SGPL1, FRMPD1, TAF1D, SMARCA4, MT-TW, CYTH2, TEN1-CDK3, CXCR3, ACTR1A, TMC1, ACAA1, PPP2R2C, FAM220A, PNPLA1, SMIM14, ENSG00000269749, BCL2,
PKD1P6, ATP2B4, LYPLA2, HLA-DPB1, IFTAP, TNFRSF11B, LOC100421259, AC011462.2, SANBR, TAF3, SH3PXD2B, IL18, DNASE2, SNRNP25, OARD1, GTF2E2, SZT2, TRAPPC8, ARPC3, ENSG00000168852, ADARB2, BLVRB, RN7SL849P, RAB2A, ARF3,
GDPD4, GAPVD1, ENSG00000235937, HAUS3, USP3, PAOX, CREG1, TNNI2, LINC00941, THRB, C1orf35, CROCC2, ZNF396, ENSG00000242156, RAB14, MKRN2, HMGCL, SYDE2, DBNDD1, RCC1, C1orf174, CASTOR1, MIR302CHG, LACTB, LINC01391,
TIGD6, TMEM150B, AC074212.1, MCRIP2, INTS12, ENSG00000182109, TXNL4B, RABGGTB, LIMD1, ENSG00000183663, IL12A-AS1, ENSG00000259632, HSDL1, CACTIN-AS1, VN1R64P, SF3A3, INO80B-WBP1, SLFN5, ENTREP3, CD276, MIR770, CALY, GPX2, SLX4IP, ULBP1,
BBS7-DT, LOC100505942, FBXO4, OAT, ENSG00000272145, ATG12, ENSG00000225969, AL139412.1, EME2, SFT2D3, MYO9A-AS1, TRIM35, SEMA3D, LCN6, SHPRH, RRP1, ENSG00000136315, REXO1, NOS1AP, TSEN34, ENSG00000275945, WWC2, LRP12, ZNF668, DPM1,
AC139149.1, LOC100132977, MIR4645, ARSB, UBE2D4, CD4, RASA3, CIMIP4, FBXL9P, CEACAM3, AC114489.1, AC090826.2, DNAJC7, TRANK1, PDCD6IPP2, RASSF10, BCL11A, AC114956.1, KPNA1, MTHFS, LINC01133, PPOX, PCBP2, ENDOG, MOB3C,
SNORD55, ARID1A, NRM, RPS3, KDM1A, FBXO22, ENSG00000237025, MEI1, DDX23, KRTDAP, STAT5A, DAB1, ZNF710, H2AX, SLC61A1, CALM1, CACNB2, GBA1, TPD52L2, SPAG5, AC027601.3, WDR11-DT, MYL4, AC027796.1, MGAT5,
ATP5MG, AC092068.1, PPFIA1, DSE, MOB4, CA13, LINC01016, RBCK1, LILRB2, SYTL1, DENND2A, MON2, RSRC2, ENSG00000257489, THOC3, RHBDD3, DSCR9, METTL14, FSIP2, TRAV10, AC108693.2, MIR3621, MIR1285-2, STAG1, NCR3,
WDR54, NIPAL2, AP000640.1, NUF2, EMCN, ZNF136, SNHG19, APOBR, SLC35D1, SNX12, SPCS3, ITGA1, H2AC8, ENSG00000258886, SKA3, EML4, DDX59, CDK5RAP3, LINC02356, SLC38A7, ENSG00000249312, MFF, TTC9, SNX30, BICD2,
EFNA3, WBP4, RNF185, SLC37A4, DCXR, TLNRD1, RECQL4, DOCK7, CXXC4-AS1, DCBLD1, SNAI3, CLCN7, DGUOK, ATXN7L3, TPGS2, AC110058.1, ZNF350, MADD, PGP, LRRC28, ENSG00000282995, CELF2, GUSB, CRYBB1, MXD3,
CILP, ITPKC, POLG-DT, SIK3, PACS1, ZC3H12D, ALG10B, SAMD13, HSPBP1, SLC35C1, PPM1D, HEXA-AS1, ST3GAL4, SOX6, TMED1, CCT8, CMPK2, SNX15, MPST, ENSG00000272356, NDE1, ZNF641, RMDN1, ZNF221, MRPS26,
RNVU1-2, ENSG00000232298, ENSG00000228262, DAP3, RASAL3, HDLBP, SNORD46, CCL3L3, TFCP2, AOC1, CFAP92, FFAR3, AGAP3, ENSG00000244627, MT-TH, RBPMS, ABCA7, HMGN5, HIPK3, KNTC1, AC092807.3, PLAAT5, LURAP1L-AS1, ENSG00000256637, KIF9,
MRPL41, PLEKHA6, SPACA6, TMPPE, ANKRD18B, PARN, NHEJ1, ENSG00000248334, ANKRD13C-DT, TRAPPC3, MIR7-2, MAPK10, SNAP23, NLRC5, FAM110A, HNRNPK, UGT1A6, EOLA1-DT, ENSG00000139323, U47924.2, PTPRZ1, ENSG00000232882, RBL1, GLCE, ITGA5,
LTB4R2, NIP7, VHL, ADNP, AGR2, MOSPD1, ENSG00000260729, CNOT12, ASB2, RFK, BUB3, NCEH1, FKBP10, NR1H3, MICAL2, VCF2, ATPSCKMT, RSPO3, PARD6B, SIRPB3P, GABARAPL1, RASGRF1, MTHFD2P7, LONRF1, LRRFIP1,
OLIG1, STK11, DUSP11, SIRT5, CCDC7, ENSG00000213711, ENSG00000280368, PER1, SLC27A5, ZBTB11, MTSS1, ENSG00000224465, ATP5PO, TMEM232, ZDHHC16, SRSF11, SCAT1, CAPN9-AS1, ATP2C1, TMEM170B, ADAM22, GAD3P, NT5C, ATP13A2, SUZ12,
SLC9A7, ANKDD1A, RXRB, ACBD7, MKKS, CUX1, MSH4, SCAMP2, REEP4, RRM1, NPL, LINC01664, TAFA1, CMC1, ARL8B, VPS8, TEX15, VTRNA1-1, NFXL1, LINC03033, ZBTB10, CLIC4, DPY19L3-DT, EPHA10, MSI2,
PTTG1IP2, TMEM191B, ZNF664, TMEM223, XRRA1, INTS9, RWDD4, ELAVL3, ARCN1, SLC25A46, PKD1, LRIG2-DT, ARHGAP31-AS1, C20orf203, PRCD, AP003354.2, PRRT3, AURKAIP1, RTKN, LRRC57, CHAC1, TXNL4A, NBPF19, ANKRD36, BCAT2,
ENSG00000280429, AL442128.2, ANLN, ENSG00000225904, MXI1, CREB1, STARD4, C22orf39, MAP1S, ENSG00000277966, TMEM14B, TMEM186, FBXW7, C20orf141, POLD3, PARP8, UNC13D, METTL16, AC138932.5, AC020765.2, NME7, DRD3, PTGES3, SDHD, ENSG00000250910,
MIR5194, ABI3, CFLAR-AS1, ATXN7, DCLRE1A, SIPA1L1, INHBE, PFKFB3-AS1, UBE2E1, ARID4A, LOC127814295, WDR41, CEBPZ, SF3A2, CD320, TMEM115, CTR9, ENSG00000252410, CDK19, LAX1, TIMM22, SEPTIN10, CLDN12, GPATCH2, CRLF3,
NEDD1, HEY2, RFX2-AS1, CHFR, TAF5L, IL10, GAS7, ENSG00000237298, GPR75-ASB3, PMAIP1, SRSF3, LARP4B, IFT172, LRRC14, SUN2, PRICKLE3, PCDHB9, SH3GLB2, CRIP1, BOLA2B, RPSAP52, GPS1, LOC100419684, TIGD7, CARS1,
ENSG00000256591, ADAMTSL4, IPPK, ATF6B, EID1, ENSG00000272146, SLU7, BCS1L, KLF13, ALKBH2, LOC105375115, ATP7A, OSBPL7, IFITM3, CCDC163, CD55, ENSG00000282100, MIR4487, RAG2, AL353622.2, MBD3L1, EXTL2, GUCY1A1, NIPSNAP2, PANK1-AS1,
CRNKL1, CIPC, AHNAK, SSR1, ADGRG1, SP140L, ENSG00000225039, BCDIN3D, MCTP1, EPS15L1, DPP4, TBL1X, TCF12, RAD18, PLPP6, PDCD1, BBX, ADAMTS7, NATD1, QPCTL, MIR4999, C21orf91, TRIM38, ENSG00000265028, VPREB1,
ZNF425, PRPSAP1, ANP32A, AFF4, HGSNAT, ITPKB-IT1, RRP15, MSH2, ENSG00000278050, SHLD2, DNAJC3-DT, PDE2A, AGPS, HTRA2, WDR5B, AL035252.3, ARHGAP15, AC134349.1, SLIRP, CCNJL, AL590302.1, TMEM242, PPP6R1, CENPX, ENSG00000197912,
RNF139-DT, LOC101929718, LINC02674, WWP2, PINK1, TMEM67, SH2D5, ENSG00000279859, PMM1, C5AR1, GALT, FEZF1-AS1, SPIN4, TOX, HCFC1R1, RBM12, LOC124905134, DOLK, AL031665.2, CNIH1, ZNF441, ENSG00000230731, HACD4, ZNF317, TARDBP,
MIPEPP3, POLD1, SLC17A9, EIF1AY, AKNA, MARK3, AC062039.1, CTSZ, ARHGEF40, C17orf114, GTF2A2, CCND3, LOC105377853, CCDC88B, SLC44A2, AC034102.3, TSKU-AS1, ROBO2, CEP70, TAF13, ZNF426, TAGLN2, RRP36, C11orf68, ACVR1C,
MAZ, PLK2, PPM1B, JAM3, PAGR1, PEX12, EMB, VCL, Z99943.1, ZNF513, ATP6V1G1, AC026191.1, ENSG00000249741, AC097358.2, APEH, AC012213.4, SNX10, ENSG00000258790, PNMA8C, EIF5, CABIN1, NDUFS7, CFAP99, MIR3202-2, TCTA,
RPS19, ITFG2-AS1, AL138762.1, PLIN3, C1orf21, YPEL1, SPAG1, HYOU1, PFDN5, TENM4, RNU6-1330P, ENSG00000231304, NDUFB5, NME4, SAT1-DT, FUCA2, API5, PTPN7, CLDN34, COPE, ENSG00000270604, FERMT2, AC062004.1, NPIPB2, LOC124902769,
MST1, PIGF, FBP1, PHB1, CHCHD7, AL360182.2, NAA80, AC022098.2, RIOK2, SRRM1, ENSG00000283196, BATF2, NIT1, RNVU1-4, NEDD9, ENSG00000186047, TP53RK, CCDC117, TPK1, RNF167, TMIGD2, BCDIN3D-AS1, XPNPEP1, TRIM39, RAB8A,
MDM4, FHL2, COQ4, AL137856.1, LINC02318, ARPC1A, ENSG00000277602, CFAP141, LINC02093, ENSG00000223734, GGA3, GALE, UBL7-DT, TUBB4B, FAM135A, CCDC126, MAFF, SUSD3, CYP26A1, LINC02839, DYNLT4, ARRDC4, DYNLL2, TUBGCP6, DACT3-AS1,
MYO3A, UGDH-AS1, CCDC102B, INPP4B, TCP10L, TMEM161B-DT, SIGMAR1, ARAP2-AS1, RNU6-700P, SPATA33, ENSG00000204365, ZCWPW2, RPL5, BMP1, ERH, ZNF213, ENSG00000256028, MIR26B, CNPY2, SH3BGRL, TCF19, ENSG00000234494, ENSG00000180071, PCNX3, ASF1A,
SYN1, LIF, FSIP1, LINC02285, ENSG00000223653, HTATSF1, POLR3GL, CDON, SYT11, RHOH, MARCHF2, PIGV, ANAPC4, ZSWIM3, ARAP1, LINC02160, LINC01569, ID2, EIF3G, CHRAC1, GDA, TRAF1, ENSG00000259375, CHST7, KIF23,
ZNF823, PXK, ENSG00000262099, SFXN5, ISLR2, TBC1D5, RDH10, VPS37C, CTTN, AC104662.2, SEZ6L2, PURA, SACK1H, DGKH, PKNOX1, RPL19, MGRN1, DYRK1A, TBL2, AC008875.1, TMEM126A, MIR602, ZNF316, TRAPPC1, TARBP2,
AC112907.1, H2BC4, ARF4, ZNF775, ENSG00000279394, CDIPTOSP, KLC1, KIF27, CTSG, EIF1AD, KANSL1L, USP15, AJ009632.2, PPP1R3F, ENSG00000258704, RN7SKP241, GUK1, DOC2A, PPARA, LYRM1, RPL41, ENSG00000249572, LINC01619, LINC01679, IL6R,
NDUFC2, DENND11, C16orf54, BCL6B, USF3, AP2A1, MELTF, ENSG00000272617, ATP6V1B2, RN7SL525P, USP25, PLD4, OBSL1, RPS17P1, PTPN9, AC006238.1, MCM4, WDR12, RGS9BP, ZNF786, SLC9A5, MTDH, ENSG00000264193, HEATR5A, ENSG00000272459,
POLR3H, PSMF1, ZNF416, ENSG00000254536, STAT4-AS1, DENND1A, TPRN, ITM2A, TSG101, IQCH, LOC105377203, BMPR2, LOC101928389, ENOSF1, DHFR2, ATOH8, SURF4, RFWD3, ENSG00000278400, DUSP19, DHCR7-DT, RPL15, CAPN1, ENSG00000238344, ERVK3-1,
RTN4IP1, SEC23B, ZFP36L2, AC004471.2, NSL1, EYA3, DAGLA, TIGIT, WT1-AS, ZFYVE9, POLR2K, BACC1, ZNF250, CLIP1, ENSG00000271616, MMADHC, DEK, RUNX3, AK6, PLEKHO2, PCED1B-AS1, PUM3, LRRK2, HEMK1, MRPL36,
HLA-C, RAB4B, MBD5, AL445471.2, FFAR1, SNX8, IFT22, RGS10, ZNF569, ZHX1, TOP2B, CLEC12B, ECE1, TAF1A-AS1, TPMT, PPFIBP2, AC007663.3, TM2D2, BCL3, LRRC58, OLR1, ENSG00000258474, RMND5B, CCNF, AC245014.3,
TXLNG, MAP2K5, HSPA5, ZNF763, CDCA4, ENSG00000268849, BRD9P2, URB1, PAIP2, NUDT9, CNKSR2, RLF, WWOX, MAP2K3, EZH1, SMPD4, C9orf163, ENSG00000257341, PTPN1, TBC1D13, USP24, MSMO1, ATAD2B, FAM219A, ENSG00000251099,
CASKIN2, ATF5, MTCL2, ACSF3, SLC29A3, TBILA, ZNF674-AS1, ZSCAN5A, STAG3L5P, DMAC2L, ENSG00000273497, TOMM40L, PFDN2, GHDC, HNRNPUL2, PTPN22, SINHCAF, ACTA2, LYSMD3, Z95114.4, GPR35, TRGC2, STIM2-AS1, APLP2, GLUD1,
ENSG00000270876, BAG1, RAC2, CCSAP, SFXN1, AL645939.4, ENSG00000182057, DCLRE1B, MRPL12, STEAP1, PPP2R5A, LIN9, FABP5P3, MAML3, ENSG00000279708, SLK, DYRK3-AS1, PAK4, ASCC2, ENSG00000140650, SLC60A2-DT, GNG2, TBC1D22A, PPIL3, NQO1,
HOMER1, NRG1-IT1, N4BP2, IQSEC1, FAM171A2, FCHSD2, AC091493.1, F12, ZFC3H1, KNL1, AC123595.2, PPT2, MED27, LINC01547, PAXIP1, PLSCR3, AC091564.6, LRRC32, ENSG00000197582, ANK2, SHBG, SLC22A4, BTLA, LOC105370532, ENSG00000280277,
SLC50A1, CMAHP, RASSF3, NCOR2, GPSM1, KPNA5, AC007998.4, CSF3R, CNOT4, CCDC157, ZNF620, ZNF24, NEPRO-AS1, WT1, RABGEF1, OGN, ENSG00000283515, ARMC10, ZNF252P, HOXA9, AC007463.1, PEX14, LRPPRC, ATOSB, ZNF607,
AP002358.1, RN7SL173P, DUS2, ABCC5, CDC37, CAPRIN2, H2BC18, UBQLN1-AS1, EBP, ERP29, LRRC8D, TRAPPC13, AC092117.1, NCKAP1L, COA6, RANBP10, ADAM10, ZSWIM9, AC245052.7, ZNF8-DT, AC007620.3, CSTB, ALG1L2, EFCAB14, CCDC107,
CISTR, PLEKHG6, FLJ46284, RAB40B, ENSG00000279344, MRPS30, MYH9, RUSC1-AS1, RRS1-DT, TMEM268, LY96, NLRP3, CLDN6, ENSG00000272677, RPS25, NOC2L, CDK10, SFI1, KLHL21, ENSG00000260000, PPIL6, TRIP4, AL157762.1, WASH3P, RPL26P5,
ENSG00000264772, SLC7A6OS, CSF2RB, TMEM184A, EIF4G2, TNIP2, HECTD1, AC090510.3, KATNIP, ZBTB21, LOC100128770, EOLA2-DT, ENSG00000267990, MAP4K2, CCDC192, UGDH, PIF1, LMCD1, MAEL, COMTD1, COMMD6, MTBP, AC010976.1, TM2D1, CCAR2,
LST1, AC004449.1, NUCKS1, RPP14, INTU, ENSG00000184220, KIAA1328, KCTD3, RNF20, AC124283.1, WBP1, AC090630.1, MNS1, CYP2R1, NEURL4, WBP11, ENSG00000251445, PATZ1, ELAC1, JPH4, NFKBIB, SLC16A7, RRM2, LOC105372480, TNPO2,
LOC124901405, CADPS2, BEND3, LINC02955, ZAN, PUM1, MAP2K7, MLX, ATP1B1, ROCK1, DNAAF4-CCPG1, RAD50, MCOLN1, DECR2, KRTAP5-5, ENSG00000179082, PPHLN1, ZNF366, MSC-AS1, ZSCAN5A-AS1, NMT2, ENSG00000228687, PSMB3, MIR3173, ARL8BP1,
CDC14A, IPO11, SRD5A3-AS1, USP42, RNF186, ZNF324B, IL1R1, LOC392266, SLC39A13, NIFK, RRAGC, LILRB1, GRAMD1B, ENSG00000204685, ENSG00000275693, GNB1, FGD4, ENSG00000283138, MAP3K20-AS1, NTMT1, SRCIN1, TMEM131, CAB39L, TPRA1, POC5,
ZNF45, JAG1, GNAQ, SLC12A3, ENSG00000243766, BRCA1, BRWD1, ETFA, DISP2, TNFRSF14, RPL30, ENSG00000254732, S100A7A, ALG9, MRTO4, COX7A2L, SMG5, TOB2, HCN3, H3C12, LINC01844, PLEKHM1, PLEKHF2, ENSG00000278324, ENSG00000277782,
NUDT4, ENSG00000260572, CDC45, ZNF699, RPL10A, FAF2, SPCS1, TRIM8, DYNC2I2, AC012404.2, UBE2F, CDKN2A, CDKN2B-AS1, MROH7-TTC4, ENSG00000231916, GFAP, TRAV14DV4, CCND2, ARL14EP, STUM, ENSG00000267239, COL4A2-AS1, USP45, TMEM230, BAIAP2-DT,
PRR15L, PDCL3, DONSON, CNOT9, ACAP1, PHF7, IER2, RCBTB2, MEMO1P4, RAB30, AUNIP, AL034548.1, ENSG00000249207, HSP90B1, TGFB2, AGRN, GLB1L, CCDC186, UBR7, ERBIN, SHC4, THBS3, AGPAT1, ENSG00000228144, CFAP210,
ENSG00000267385, TANC1, RPL23AP21, FANCE, NDC80, KDM7A, ENSG00000232947, ENSG00000279491, PHOSPHO1, RPS6KB1, CRMP1, DHX34, C1orf122, TMEM201, ST3GAL1, AC005224.1, RCC1L, PDZD8, HIBADH, MIR6090, OR52M1, LOC100422399, TMEM60, ZNF652-AS1, CYSRT1,
RNU6-696P, AC073842.2, ACTR10, AC051619.6, MAP2K5-DT, CEP95, ENSG00000229107, UFSP2, AC019131.1, MTO1, ENSG00000236514, ARHGEF18, CTSA, EMC1-AS1, SCN4B, B3GALNT1, SIRT6, ENSG00000273025, SPATA13, RPH3AL, WDR17, COL23A1, LYZ, ARHGAP32, ATXN10,
SP140, ITGA3, FALEC, SCAMP3, UNKL, IMMP2L, SFMBT2, PPFIA2, PGBD2, ENSG00000224829, ENSG00000229931, ZMAT5, MIS18BP1, GCSAML, ENSG00000266929, DYNLL2-DT, TFDP2, AC090739.1, RAB18, RNU6-813P, POLR3F, STX18-AS1, ENSG00000229947, ZNF546, MEX3B,
AC017083.1, STIL, STRADB, RUBCNL, HEATR5B, H3C9P, H4C1, SENP2, INPPL1, ACAP2, PAQR8, ZDHHC5, NRSN2-AS1, HIRA, NR2F6, PSMD12, SPCS3-AS1, ENSG00000223745, H3P11, ENSG00000254120, ENSG00000226803, AC242426.3, LINC00689, OR51A7, P4HB,
AC021016.3, OSER1, TNFRSF11A, FIP1L1, MAP3K4, OGFOD1, ENSG00000243501, ENSG00000254687, MMEL1, ENSG00000224751, SLC1A2, ENSG00000250346, SHARPIN, CFL2, ACADM, AC004156.1, KAT2A, CLSTN3, TMPRSS4, ZNF224, BAALC, MAST2, TSR1, FAAP20, TRIM26,
ENSG00000227581, SHFL, CALCRL, ENSG00000272888, TFRC, ENSG00000271333, LINC00937, MADCAM1, PPP1R42, RTN4, TOB1, HECW2, LOC124900562, MRM1, ENSG00000251018, AC104187.1, MAT2B, SLC25A11, KATNA1, IKBIP, CDK5RAP2, NAP1L5P1, RAB33B, SLC15A4, SPATS2L,
AP005329.3, SAMD4A, ENSG00000267699, MDC1, ENSG00000279119, RPS15AP1, RPL24, CABP1, PRKAR2A-AS1, C20orf96, AC007375.3, TASOR2, DYNLT1, TUBA1C, ZBTB43, OCEL1, PRKAA1, BLOC1S1, ERO1B, IDNK, LINC02366, ENSG00000178636, ENSG00000255014, CMTR1, LRRC46,
DLGAP5, TCN1, DHRS13, TOR1AIP1, SQLE-DT, CACNA1D, ARL2, CIROZ, DIAPH1, CCDC196, H3C4, KCNK3, LINC00662, TGOLN2, RNU6-643P, HIF1A-AS3, NDUFB1, P2RY6, EIF5B, DMTF1-AS1, BICRA-AS2, SFSWAP, JADE1, RBM23, AGAP5,
SLC1A3-AS1, PRB3, ENSG00000221990, MIR4716, MBNL1, INSL6, CBL, ATG4C, LMNB1-DT, RNASE4, ILKAP, NLGN1, CUL4A, ZNF232, CDK5, HNF4G, PLCL2, SLC26A2, CFL1, AL390728.6, ENSG00000277072, ENSG00000267737, DNAAF9, ZNF277, KHK,
SLC35F5, CCDC15, ANKRD49, PHYKPL, GCLC, MT-TQ, CLCC1, SOCS1, AC010641.1, COMMD4, AC005920.4, RAB23, AC092675.1, PPP2R3B, SH3BP2, ZNF843, LRP3, AC002384.1, UBE2K, ARHGAP27P1-BPTFP1-KPNA2P3, FBF1, LRRC70, ATN1, EVC, AL360012.1,
NPAS3, HAX1, SEC22B, CMPK1P2, EEIG1, SOCS2-AS1, PPP1CA, NECAB3, DARS2, SLC2A1, CMTM6, STXBP5, PGCKA1, NT5C3A, SLC30A1, IGF2R, WWC3, NRSN2, PAG1, ENSG00000224032, NOP56, TSNAXIP1, ENSG00000241418, PPARGC1B, AL022157.1,
PIH1D1, AC117473.1, ENSG00000223473, CASP9, TCF25, MAP3K10, LGALS12, UQCC4, ENSG00000257954, TFAM, TRIM44, PEF1, PCED1A, DPP7, PACSIN2, WTAP, ASNS, ENSG00000240761, GALNT7, GSR, ENSG00000274259, PPP1R12B, LOC101927822, ENSG00000226756, MEIOSIN,
RSRC1, ANTXR1, ZNF165, CTBS, RHOF, RND3, SLC20A1, NDUFA3, ENSG00000203395, UROS, ARL17A, CNIH2, ERV3-1, LOC124906209, ENSG00000250231, ENSG00000283460, AUH, MGAT2, LOC105370103, UTRN, WDR37, PRMT2, AC108673.2, TENT2, MVB12A,
ZKSCAN5, KCTD5, RGMB, NR2C2, GPR162, ENSG00000226853, MRPS22, APTX, ENSG00000268061, ARV1, ARFGEF1-DT, GNAS, RPP38, LACTB2-AS1, TRAF4, TCP1, SFT2D1, TCP11L2, NFKBIA, ENSG00000272752, ELOA, SLC9B2, ZWINT, RNF38, SNX11,
CECR2, CLDN23, SETD6, DOCK6, ZBED3, ZNF436, RMND1, ZNRF3, TESPA1, AC002310.4, KIF18B, ARMC1, PELO-AS1, GDF15, WARS2, H2BC9, XPO5, MIR6790, TIGD1, SLC5A4-AS1, SSBP1, STRBP, CDC37L1, ENSG00000225975, HACD3,
EEPD1, PON2, POLR3A, IGFN1, SELENOI, CR1, CHPF, HOOK3, ZSCAN31, XRN1, FAM229B, SLC9A3, ZNF273, GSTO2, APCS, JARID2, SPOCD1, DBIL5P, ENSG00000279164, ENSG00000228507, ENSG00000272192, CYP2W1, KLRG2, MEF2C-AS1, DEPDC1,
HARBI1, RNU6-411P, GMNC, RER1, GPN1, MAPKAP1, ENSG00000215838, CFAP96, COL14A1, ACP1, KRABD4, ZNF503-AS1, AKAP1, JUP, TMCC3, FZD4, DIPK2A, LOC100129344, SPN, HIKESHIP3, TOX4, LRRC73, RPL7AP19, AC069148.1, AC104961.1,
DNMT3B, AC016027.3, NPM1, GCFC2, ISG20L2, AC092720.1, SOS2, CARD14, DGKQ, MYH11, GPATCH11, ANKRD22, GRK1, ENSG00000257327, CGB7, MYL12A, CGREF1, OFD1, GRWD1, SLC41A1, ITPA, ATP5F1D, ENSG00000228982, BLZF1, F5,
AL023881.1, ENSG00000249519, ENSG00000279017, KIF22, AL691403.2, ENSG00000229989, ENSG00000235734, MINPP1, ENTPD7, LOC124902280, AC104758.2, RWDD3, DNAJC17, ZNF134, TPGS1, CD164, ENSG00000264187, TXNL1, THTPA, CCDC9B, FPGT, MIRLET7I, MTF2, SSR2, AC005696.1,
USO1, LINC00607, GGA2, MIR4706, RXFP4, MT-RNR2, LMBRD2, NDUFAF1, WASF1, CXorf58, DNAJA3, SEPSECS, EEIG2, AGR3, CCZ1, ENSG00000260778, LINC02352, LINC01586, MIGA2, AC136285.2, ENSG00000268643, BGLAP, AC103681.2, GMDS-DT, IK,
MED8, PIK3R3, AC004551.1, KCNK17, U2SURP-AS1, PATL2, SAMSN1-AS1, MIR6853, CYRIA, CTPS1, RBM5, EMC7, POT1, ST6GALNAC1, NUP37, TESK2, NRG1, HOXB6, HYMAI, ZC3H14, NOG, MAPKAPK5-AS1, PTCD1, FAM170B, AL359710.1,
CDC42SE2, HSD17B6, RNY1, AC007216.2, BRMS1L, ZNF669, PHACTR4, ZNF891, ENSG00000259630, DYRK3, NGEF, CREB3L1, BCL2A1, AOC4P, PGAP2, NFE2, LFNG, IGFBP7-AS1, AQR, EIF3F, ENSG00000215562, ENTPD6, SURF1, LUC7L, AGTRAP,
MIR600HG, ARGFX, GTF2B, RPS27A, MARVELD1, GAPT, PAXBP1-AS1, AC090617.1, LURAP1L, ENSG00000197943, DYM, RGS1, LOC100652967, IL18RAP, DHX33, MTLN, CDC50A, PSCA, IARS1, ENSG00000233806, HSD17B10, SKOR1, AIP, RPL27A, NDUFA12,
KLHL12, ENSG00000226702, RANBP6, SNAPC3, TMEM11, WRNIP1, MIR4477A, CTU1, RPS26, KRIT1, SNORA24, BHLHE40, ACBD5, IP6K1, ZYX, PDE6G, ENSG00000232208, RNF41, LINC00427, COMT, ENSG00000260395, LINC00528, CREM, UIMC1, SUGT1P3,
GYG1, LINC02026, ENSG00000254670, ACOX1, AFTPH, AC016717.2, ENSG00000260803, LINC01703, MRGBP, BCL2L12, LINC02983, ENSG00000241690, ZNF251, TMEM237, PRMT1, CRIPTO, PPAN-P2RY11, LBR, RPS29P14, MKRN1, ATP5IF1, TONSL, AC078962.3, DIP2B, FIGNL1,
PLK1, LYRM4, ABCB1, CDCA7, KRTAP2-5P, NES, SIRPB2, ENSG00000196826, MIR5087, DNAJC5B, HACD2, NOCT, SERTAD2, MINDY3, MPP1, HAND2-AS1, SPINT1-AS1, GOT2, FASN, AC009464.1, TTC8, RAB11FIP1, AC119396.1, EXD3, SP110,
OAZ1, FCHSD1, ANAPC13, MIR4505, TREM1, FSAF1, LINC01929, PCNX4, E2F3, CCDC112, ENSG00000211678, PRKCZ, LNP1, EGOT, ENSG00000258568, DOCK9, RNF130, CFAP36, ADAM17, RPS16, AC009812.1, FBXO28, AC010336.1, DRC8, WDR5B-DT,
ENSG00000257379, NDUFS1, RNH1, ENSG00000274269, ENSG00000253618, STAT3, SARS1, ANKLE2, SEPTIN1, PLRG1, STARD3NL, CEP350, EFCAB14-AS1, TRAF3IP3, VEGFA, DHRS7B, TRPM3, KITLG, PTPRK, NHERF4, ZBTB25, LSM10, GPAA1, TIPE1, SNORA21,
AK5, UBE3A, CENPC, STAU1, MTHFSD, ACSL4, BLTP2, ENSG00000260742, RSPRY1, POU4F3, LINC01572, ADSS1, ENSG00000228703, SLC27A1, REEP5, RIN1, AL161772.1, FAM193A, ATP6V1A, ACVR1, IRAK2, ALG2, IFT25, ISCA1, ENSG00000255139,
ATP5F1BP1, ENSG00000224416, ZNF778, LNX2, BANF1, IL21R, GPCPD1, KIFC3, ARMC7, GORASP2, SREK1, GRAMD4, HIGD2B, BRK1, SYMPK, SNX33, BORA, AURKB, PTENP1-AS, PIP4P2, ZNF254, UTP3, CD300LB, TNFSF15, KRR1,
EDEM1, ENSG00000268790, ECD, CNOT11, KALRN, CEMIP2, SLC2A4RG, PIGB, SNORD95, CEP104, CFAP54, ENSG00000283669, SNORA68, SH3BGRL2, AP001178.1, CUTA, VCF1, EIF4G3, LOC124903629, EPN2, PPP1R9A, ENSG00000248578, ENSG00000273541, EPS8, NOM1,
CTTNBP2, ZDHHC22, ENSG00000275386, HOMER2, ENSG00000263627, TEDC1, C8orf33, USF1, PRMT5-DT, ENSG00000235347, PAF1, AP005264.4, RPF1, PTDSS1, MARCHF3, RSPH1, MAP2K4, AGO3, PRPS1, ATXN7L2, ENSG00000244573, TSC22D4, ZNF500, CEP112, AC008764.6,
NPTN, HSPBAP1, PRKCD, LOXL3, ADAM23, ENSG00000258384, CLUHP3, MAP4K3-DT, AC126118.1, HLX-AS1, ITGB1-DT, ENSG00000257155, SNORA26, EXOSC3, SRRM2, ENSG00000282988, LZTS2, LRRC8B, RPL14, AC099524.1, H3-3A, PGD, ENSG00000228291, MTFR2, RPL13,
ADAMTS3, BEAN1, RPAP3, ZNF211, BMI1, USP3-AS1, ATP13A4, ATRN, ENSG00000271075, ZNF599, ENSG00000105793, COMMD1, CLN5, EAPP, PAM16, MET, BRSK1, MIB2, AC009630.2, RAET1L, ZNF675, ZEB2-AS1, WDR1, AHSA1, ENSG00000250762,
FCSK, MIB1, ENSA, SRPRB, PSMA4, TPD52, TMEM107, HARS2, DERL2, KMT2E, ENSG00000255327, KIF11, AC093915.1, DENND10, KNCN, GP9, P2RY14, AMDHD2, CATSPER1, DEDD2, MRM3, ZFP37, FILIP1L, ENSG00000271013, CTSO,
ASB8, CAPZA1, ZNF75A, ENSG00000264070, ADIPOR1, NCF4, RPL18, SLC38A10, KRAS, ISL1, AL513320.1, LINC02331, ERN1, MICU2, LRRC47, TLCD4-RWDD3, COQ6, KIAA0825, ANKRD44, SIRT2, DPH5-DT, STAT2, ENSG00000242613, GAB2, ABCA2,
MIR3686, SLC16A9, HOXA11, ENSG00000253481, HPSE, TH2LCRR, AC005759.1, DGCR8, USP50, GRPEL2, LPCAT2BP, RNF135, VWDE, MTA3, CDK11B, AP5M1, PIP5K1A, PARP2, COG7, SH2D6, TSLP, NGDN, OGFOD2, TRMT61B, TBC1D2B,
MIR3663, CPLANE2, RNY4, STAG1-DT, LINC01003, ENSG00000227492, TLE6, RPS15, SCARNA13, ENSG00000280215, CBLL1-AS1, ENSG00000259130, IKZF2, ZNF263, SEMA6A-AS2, DYNC1LI1, SYNGR1, AC044849.1, IL13, ZHX3, BTBD19, AC008738.1, SH3TC1, ARHGEF28, ENSG00000273272,
SNF8, ZNF227, FGD2, TGFBRAP1, DDIT4, MICOS10-DT, FAM234A, SLC9D1, ALDH9A1, SLC30A6-DT, AL020997.2, AC009163.6, HEATR5A-DT, ISOC2, CLK2, ACER2, QDPR, KCNE1, AC018653.1, TPM3, AC145124.1, WDR47, SDC2, BRD7, LOC105372107,
CLEC11A, GALNT5, IRF7, AC021491.1, FAM86C2P, STPG1, ICAM1, SPPL2C, H1-2, BTG2, DLEU2, BAG6, ENSG00000255104, PDF, CCDC83, PPP4R2, NRIP3-DT, NEDD8-MDP1, ZNF394, CNKSR3, RAB3GAP2, ZNF22-AS1, BTAF1, CKLF, AC009126.1,
CNTRL, STOML1, JMY, ENSG00000254151, ZNF280D, OVOL1-AS1, MIR1200, CDK14, KRT10, CFAP263, MSL3, SCNN1G, AC048344.4, ERCC5, FAM151B, MIR4757, GCNT2P1, HLA-DMB, FHL3, SHANK1, DRC10, AL357078.1, LOC124900476, ENSG00000182814, HAGHL,
CPNE7, ENSG00000228901, AL023803.3, CAPZB, ENSG00000197099, BYSL, RAP2C, ZMYND8, CAGE1, ENSG00000266913, CARD8-AS1, YWHAQ, ENSG00000230571, ENSG00000255819, TMEM72-AS1, BCORL1, LINC02683, COPA, SMARCD2, FBXL17, AC018521.3, ENSG00000258186, RPL36A, CLTCL1, RPS17,
SYNGR4, CUL9, PRKAB1, ENSG00000264545, GPAM, ENSG00000232546, C11orf52, LINC02724, KIF2C, CARD6, LOC124900192, EMC8, ANXA7, AC005614.1, LDHA, ZNF565, NUP93-DT, AC008686.1, ZDHHC6, ENSG00000235159, SAP30, TM7SF2, ENSG00000230021, CCS, ESYT1,
PARP9, GTF3C3, IRF3, SIGLEC16, AC243547.2, RAN, NCAPH, SQLE, EP300, ERLEC1, SLC46A1, RAD51D, MIR5188, C12orf57, ZNF555, GABPB1, ZNF587B, AC073050.1, MTUS1, ENSG00000277527, CC2D2B, ADA2, DNAJC25, ENSG00000259700, CNOT10,
IGLV1-47, TLE4, ITGA10, SUMO3, PSTPIP1, HMGN1, PSORS1C1, RUVBL2, AC016257.1, THAP5, ANK1, ENSG00000232065, ENSG00000233797, MARVELD3, GCAT, TEX22, ZHX1-C8orf76, C2orf76, TSFM, NEIL1, CDK11A, TBC1D30, ENSG00000279040, ARRDC3, SLC35D4,
PFKP, AGA, SLCO3A1, ENSG00000120709, AC015912.3, ENSG00000235151, VAC14, IL16, POLG2, MTMR14, ACSF2, LAPTM5, MIR4522, TRMT112, MFN1, TFEB, SGK1, RBBP9, MED19, TSLIG3C, BTN2A2, NEK11, TST, PCNA, BKGD,
ENSG00000258623, TCHP, AGT, ALDH1A2, EIF2S3, LRRC8C-DT, RNA5SP146, FLYWCH1, AC113137.1, CHMP3, TRIM14, CD226, STYXL2, FARP2, AC092422.1, PTPRC, PLCH1, RBM3, BCKDHA, HDHD5-AS1, PGGT1B, GSTM2, MT-TV, KLHDC4, TMSB10,
GGNBP2, RAB5A, ROMO1, NDUFB4, PPP1R10, QPRT, NIN, IL6R-AS1, ENSG00000279281, AC021594.2, MAN1B1-DT, ZNF655, DARS1, NEDD4L, MRPL57, RPL39L, ENSG00000231802, ENSG00000267334, SLC23A2, AL603756.1, BZW2, LIFR-AS1, ARIH1, NICOL1, ENSG00000256681,
KMT5B, ENSG00000231031, CHST6, ZMIZ2, CIMAP1C, PIK3CA-DT, ENSG00000270321, LTAP1, ARGLU1, MYEF2, ENSG00000275029, C22orf46P, OLFM2, SRR, ENSG00000267179, SUPT6H, CASP8, HIPK1-AS1, FGGY, SEPTIN7-DT, RPLP0P12, RMC1, ENSG00000261067, MCAT, PDCD6IP,
PPP1R2, HMGB3, ENTHD1, RASSF1, OSTN-AS1, USP21, ZNF511, OGFRL1, SPMIP6, RAB29, ATP6V1H, LINC00877, THAP6, ENSG00000267110, FTSJ3, ENSG00000276991, ENSG00000265798, MARK4, ETF1, MGMT, STUB1-DT, WDFY3-AS2, SPSB3, RPS4XP16, RNF123,
MIR6089, MIR4521, PWWP2A, ATP6V0E2, PDXK, GJC1, SYNJ2BP-COX16, RUSC2, TACC1, ENSG00000240790, MRPS17, ZNF584, VIM-AS1, AC093620.1, BAG2, EIF3J, LOC105370792, SDHC, AREL1, MPP3, AL161937.1, AC064807.3, CTNND1, CC2D1A, CAPRIN1,
AC079305.3, ZHX2, CEP152, DAAM1, RALY, FBXL15, AC090587.2, RPSAP54, AC116021.1, TBC1D10A, PPP1R14A, AC005280.1, ZBTB5, ENSG00000278922, OTX1, TMEM101, RNU2-2, PRRC1, C12orf60, CPLX3, CHEK1, AL162497.1, RUFY4, FBLN5, SYT12,
NIPBL, WASHC5, AP4M1, ZNF780B, SCCPDH, AP1S2, ATP13A3, RAB28, FAM87B, GGTA1, PPP2R5C, FAM120B, SLC9B1, VPS11, SLC38A1, HDGFL3, SYNCRIP, DIS3, RTCA, NBR1, PTPN11, FLVCR1, H2BC12, ENSG00000271991, SLC35A1,
ABCB5, ENSG00000235522, SNORD87, CBX5, PCIF1, ALDH4A1, PDLIM1, DNAAF2, DCTN2, SMCR8, STING1, INTS4, ENSG00000264057, RLBP1, TRAM2, RPL34-DT, AGTPBP1, LYRM7, WAPL, M6PR, CCDC57, C5orf47, SIRAL1, VASP, ENSG00000269107,
NEO1, ZKSCAN2, ZNF264, ENSG00000242814, PRP4K, DCP2, STARD3, ENSG00000228702, COX5A, TVP23C, MAP3K1, NUDT5, APBB1, GIPC1, ATG2A, AC100827.4, OLMALINC, DMPK, FBXO46, ATP2B1-AS1, TRPM2, AC084879.2, GLIS3, THAP9-AS1, ECI1,
RNA5SP390, HRH1, PARGP1, RABAC1, NLRP2, MARCHF7, LOC105375878, GZMOP, FOXP4, CLPTM1, AL807752.5, PPA1, ENSG00000273154, UBFD1, PRMT9, VMA22, IVNS1ABP, AK8, ENSG00000280161, PRRT1, NPHP4, FLII, MTCH1, LPAR6, SNUPN,
SLC40A1, XYLT2, AIG1, MOK, WRN, ATF3, MOCS2, LZIC, FOXB1, TMED9, THOC1, SNORA48, GINS2, ANKRD42-DT, ENSG00000272662, NRBP2, DYRK4, NTAQ1, IQSEC3, HEPH, H2AC11, TES, CRYZL1, RNU7-193P, IL2RA,
MED1, AC005921.2, RPL8P5, PTGS1, MEX3D, M1AP, ICE1, PCM1, GRID1-AS2, AC092611.3, KIFC2, ENSG00000279227, RCN2, LINC00656, AC233992.3, LINC02608, MIR4258, LTB4R, LINC02226, AP001160.3, OGA, PSPC1, TAF10, AC015813.1, FUZ
